# NPRL3

Organism: Homo sapiens
Source: miEAA, miRTarBase mature

microRNAs (15):
hsa-miR-1248, hsa-miR-16-5p, hsa-miR-205-5p, hsa-miR-4297, hsa-miR-4659a-3p, hsa-miR-4659b-3p, hsa-miR-4778-3p, hsa-miR-501-5p, hsa-miR-5581-5p, hsa-miR-615-3p, hsa-miR-6505-5p, hsa-miR-6785-3p, hsa-miR-6788-3p, hsa-miR-6875-3p, hsa-miR-7850-5p
